# ZNF567 (zinc finger protein 567)

Organism: Homo sapiens
Source: ChEA3 tissue library, colon
Content: genes co-expressed with the factor in samples of this tissue

Co-expressed genes (300):
PACRGL PGM5P2 AC073065.3 MROH7 ZNF585B ZNF556 ZNF283 REXO1L1P BTBD19 AL136097.1 RP11-536C10.3 RP11-814E24.1 PNPT1 TARM1 GRAMD4P3 TBC1D8B GEMIN6 RP11-153I24.5 RP11-208P4.1 ZNF70 BOLL IGHVII-30-43 BLOC1S6 ASTN2 LDHBP1
RP11-192H23.4 LRRC57 AC079753.4 XPNPEP3 CDHR4 SEPTIN7P2 ZNF347 ZNF665 CA5A ZNF66 C15orf40 DIRAS2 KPNA5 E2F3P2 KCNJ6 DNAJC5B RP11-124D2.7 RP4-701O16.5 RP11-536C10.21 USP17L11 BBS5 RP11-47I22.4 ZBTB8A RP11-566K19.12 MAP1LC3C
CFAP54 ZNF490 GABPB2 SFI1 HLA-V SLC60A2 EBPL RP11-804M7.1 MYT1L ZNF724 ADAMTSL3 BORCS8 TMEM182 ZBTB25 ZNF766 RIMS2 TRIM16L TAF8 ZNF90 PCDH11Y MGC2752 CTD-2521M24.4 YIPF4 ZSCAN22 AGO3
FRMPD1 MAB21L3 RP11-10O17.1 ZNF793 ZNF544 FSIP2 ANKLE2 FEM1A RP11-44D5.1 METTL21A HHLA1 FUT8 USP33 TRIM72 ZNF506 KIAA1328 C5AR2 TBXA2R RP11-331G2.6 AC008565.1 SBF2 MTFMT RP11-570L14.1 CCDC150 TMEM45A
AC004813.1 AC005176.2 SFT2D2 ZNF554 ELOCP33 ZNF850 HELB IHO1 IGHVII-44-3 ELMOD1 TMEM212 MSH5 CFAP97D1 RPS6KA5 AC012454.4 LRMDA GTF2H2 CCDC158 DUX4L21 NEDD4 RILPL2 HAP1 TMEM145 MIR9-1HG KLK2
TRIM41 IRGQ RNF115 WDR31 GATD1 DHODH MTND2P12 ZNF383 MAPKAPK5 RP11-307A17.2 LRCH3 INGX NKAP ZNF264 ZNF426 AC110926.4 STAC2 HEMK1 CRX ZNF8 DNAAF1 ZNF543 HOGA1 PABIR3 ARHGAP42P4
AC111200.2 PSMD9 CCDC90B RP11-586D19.1 ZNF639 TMEM192 ATCAY NOL9 ARIH2OS SCAI ZNF765 SLC35E3 AS3MT HFE PCSK5 ZNF431 AC019109.1 NBPF9 LCA5L ZBTB8B ZNF26 XKR4 PCDHGA6 SLC38A9 DLEU1
MYLK3 ODF2L HERC2P9 AL354828.1 CROCCP3 WDPCP TSPAN10 ATXN3 GTF2IRD2 LA16C-431H6.6 LYRM4 SOD2 CTC-539A10.7 ZNF791 AC016712.1 TBC1D32 ALOX12P2 SPACA6 ZCCHC8 LTBR DFFA ZNF169 PIPSL RASGRP3 FBXO43
IAPP GOLGA6L22 SVOP CTRC CNKSR3 TPRX1 ZNF19 HNRNPA1P40 RP11-270M14.1 CFAP53P1 TRUB2 ADRA1A RNASE9 MORC4 SPACA9 AC109486.1 ERCC4 ATP9B P2RX5-TAX1BP3 FBXL18 AF111168.1 MTO1 INTS6 LRIG2 AC025335.1
VASH2 ARL10 ZNF7 PTGR2 FOXD4L5 RP11-437B10.1 SKINT1L SLC27A5 HMGB1P39 ADGRG2 SAG ASB3 TSGA13 PEAK1 NME7 SPMIP5 CTC-281F24.3 FBXO27 ST3GAL2 TRIM52 MPV17L AL354828.2 KRT26 ZNF713 ZNF726
ZNF969P RPS6P20 NR1I3 RPP14 RP11-12A20.6 MOCS3 PRSS27 METTL2B AP1M1 CYP3A43 KCNE4 AC156455.2 TYW5 CEACAM22P SKA1 ZNF519 ZNF101 FAM221A ZNF527 DDX19A DUOX1 SLC36A2 WTIP LRRC37A9P FLG2
SLC26A8 MDM2 TMEM120B ZC3H8 ZNF788P SMAD2 PPIP5K2 SHISA9 USP49 TRIM73 PCYT1B SIX6 RP11-15G8.1 AC017081.1 AC017081.3 DNTTIP2 FTO ATP6V0A2 CCDC125 PDP2 DNAJC10 CFAP74 ZNF483 FAM153CP ZNF382
